Organism: Homo sapiens
Source: Gene Ontology annotations
Aspect: biological process
Evidence codes: IGI genetic interaction

Genes annotated directly (1):
- MME (membrane metalloendopeptidase): involved in, IGI with APP (has input NPY; occurs in hippocampal formation) PMID:24825898

GO term: neuropeptide processing
Any protein maturation process achieved by the cleavage of a peptide bond or bonds within a neuropeptide precursor. Processing leads to the attainment of the full functional capacity of the neuropeptide.
Identifier: GO:0061837
Parent terms: is a signaling receptor ligand precursor processing
